# TG(16:1(9Z)/18:3(9Z,12Z,15Z)/18:3(6Z,9Z,12Z))

Organism: Homo sapiens
Source: Harmonizome dataset HMDB Metabolites of Enzymes
Set type: metabolite
Association: protein-metabolite associations by manual literature curation
Measurement: association by literature curation

Genes (34):
APOA1 APOA4 APOA5 APOB APOC3 APOE CD36 CEL CES1 CETP CPT1A CPT1B CPT2 DGAT1 DGAT2 LIPA LIPC LIPE LIPF LIPG LPL MGLL MOGAT1 MOGAT2 MOGAT3
MTTP P4HB PLB1 PNLIP PNLIPRP1 PNLIPRP2 PNPLA3 PNPLA4 SLC27A1

Link: http://www.hmdb.ca/metabolites/HMDB48927
